Transcription factor: MSX1 (msh homeobox 1)
Species: Homo sapiens
Database: ChEA3, Enrichr query co-occurrence library
Content: the 300 genes that most often appear with the factor in gene lists submitted for enrichment analysis

Co-occurring genes (299):
EGR1, ID3, BHLHE40, FOS, PXDN, SOX9, FOXC1, ID1, CDKN1A, IGFBP3, PTP4A3, MSX2, HOOK2, DDR2, BMP4, CCN2, NR2F2, COL1A1, NCOA3, ATF3, THBS1, ID2, KLF4, AURKB, DLEC1,
CCN1, LEF1, SPARC, IRX3, VIM, IGFBP5, TBX3, EFNB2, CXCL12, DDIT4, TWIST1, ACTA2, MAFB, GJA1, CCND1, TNC, JUN, GDF15, WNT5A, SERPINB8, DUSP6, CCL2, IGFBP2, SGK1, MEIS2,
EMP1, ENPP2, SERPINE2, OSER1, CYP1B1, ADM, COL1A2, LRIG1, COL4A1, COL3A1, NR4A2, TIMP3, BMP2, TGFBI, COL5A1, PRRX1, MYC, CD44, PXMP2, IGF2, EGR2, VCAN, COL4A2, SERPINH1, GATD3,
FOSB, EPAS1, IGFBP4, CCND2, CDKN1C, ID4, CXXC1, CXCL10, DUSP12, PMAIP1, FGFR3, COL5A2, FN1, ITM2C, TGFB2, LPAR1, MMP2, ADAMTS1, SNAI2, MEIS1, PDGFRA, HSPB1, PGF, TINAGL1, MT2A,
CXCR4, SFRP1, JUNB, GATA3, FST, KLF2, MECOM, ANXA1, KRT18, SERPINE1, CEBPD, IER3, TAGLN, ANXA2, JAG1, AHNAK, COLEC12, NR2F1, SLIT2, RGS2, LOXL2, IGFBP6, SMAD6, SNAI1, APOE,
EDN1, ZIC2, STC2, NRP1, TFAP2A, CRYAB, SIX1, PLPPR3, BAMBI, CAV1, GADD45B, PITX2, IFITM3, EBF1, GAS1, RUNX1, IGFBP7, LGALS1, PRSS23, DHRS3, RHOB, ZFP36L1, TGM2, TXNIP, DUSP4,
NTRK2, CAVIN1, FOXD1, PMEPA1, MRTFA, TBX2, HTRA1, ENC1, PHLDA1, LOX, FBN1, FZD9, HHAT, PLPP3, ARID4A, SPHK1, NDRG1, KRT8, GATA2, DKK1, HSPB8, DAB2, SDC4, IFITM1, FGFR1,
SLC1A3, CA2, LHX2, DUSP5, NR4A1, MEF2C, KLF6, SULF1, CSRP2, HEY1, GSN, SOCS3, DPYSL2, PDGFRB, FZD2, GATA6, DCN, EBF3, AKAP12, PAX6, SFRP2, ARL4C, EPHA2, BTG2, CYP26B1,
IRX5, ETS1, EFNA1, CNTN1, SMIM29, TIMP1, CTHRC1, FHL2, IRF1, SMAD7, SOX17, FBLN1, MGP, LGALS3, DPYSL3, NT5E, CKB, PLAU, SLC2A1, EPHA4, BMP7, VSIG2, COL12A1, ANGPTL4, CEBPB,
FOSL2, FSTL1, SOX4, FOSL1, SLC7A11, CDH11, GADD45G, CLDN1, POLR2D, RND3, GAS6, ACKR3, SOCS2, EGFR, LUM, CDH2, CEBPA, CRLF1, COL18A1, FGFR2, TPM1, PRNP, LPL, GPNMB, CITED2,
MYLK, HBEGF, HEY2, CSTB, PODXL, SLC38A1, DCLK1, FSCN1, IRS2, CADM1, ABCA1, ZFP36, TNFRSF12A, SERPINF1, NES, COL6A2, EDNRB, LIMCH1, COL6A1, LHFPL6, CRABP2, PCOLCE, MYL9, POSTN, GNG11,
TENT5A, FBN2, NELL2, AQP1, PRDM1, SEMA3C, PTN, FOXQ1, FBLN2, NID1, SPRY1, S100A4, PTGS2, DLX2, DSP, NRN1, NIBAN1, AXL, CLU, SOX2, GFPT2, THBS2, PTX3, CAMK2N1
